GAPO syndrome
Homo sapiens, Rat Genome Database disease ontology annotations

A syndrome characterized by growth retardation, alopecia, pseudoanodontia and ocular manifestations that has material basis in homozygous or compound heterozygous mutation in the ANTXR1 gene on chromosome 2p13.3.

Identifier: DOID:0112249
Synonyms: GAPOS; growth delay-alopecia-pseudoanodontia-optic atrophy syndrome; Growth Retardation, Alopecia, Pseudoanodontia and Optic Atrophy; Odontotrichomelic Syndrome; tetramelic deficiencies, ectodermal dysplasia, deformed ears, and other abnormalities
Parent terms: is a autosomal recessive disease; is a anodontia; is a syndrome; is a Hereditary Optic Atrophies; is a Growth Disorders; is a alopecia
Evidence codes: EXP inferred from experiment; IAGP association of genotype and phenotype

Genes annotated directly (1):
- ANTXR1 (ANTXR cell adhesion molecule 1): EXP from CTD; IAGP from ClinVar; IAGP from ClinVar PMID:23602711; 4 more | susceptibility, IAGP from OMIM
